# Acne

Organism: Homo sapiens
Source: DisGeNET, curated associations
Class: Disease or Syndrome

Associated genes (4):
- MEFV (MEFV innate immunity regulator, pyrin): score 0.40; CTD; 1 papers
- PSTPIP1 (proline-serine-threonine phosphatase interacting protein 1): score 0.40; CTD; 1 papers
- NLRP3 (NLR family pyrin domain containing 3): score 0.31; CTD; 1 papers
- NOD2 (nucleotide binding oligomerization domain containing 2): score 0.30; CTD; 1 papers

UMLS: C0702166
